# CEBPA (CCAAT enhancer binding protein alpha)

Organism: Homo sapiens
Source: ChEA3 tissue library, ovary
Content: genes co-expressed with the factor in samples of this tissue

Co-expressed genes (300):
CAMP, SFTPD, IGKV1-27, CTC-369M3.1, GS1-541M1.2, CHI3L1, ANTXRL, IGHV3-11, IGHV4-39, IGLJ1, IGKV4-1, KLHDC7B, IGHJ3P, IL22RA2, CHI3L2, IGLV3-9, TAPBPL, CYP1A2, PTGFR, ANKRD35, IGHV3-21, ATF5, RP11-611O2.2, ALB, RP11-162P23.2,
CLEC4G, SERPINF2, FGL1, UGT1A1, RBP4, CH17-212P11.4, AGXT, SLC27A5, SLC25A47, APOH, RP11-280O24.3, SREBF1, ITIH4, A1BG, MAT1A, AGT, GPT, SERPINA3, SLC23A1, SERPIND1, F2, CYP2E1, TFR2, CDHR5, UGT1A4,
AHSG, AMN, UGT2B4, SLC6A1, SLC38A3, APOA1, HPR, APOE, VTN, RP11-294C11.2, TRPS1, SLC43A1, C8G, CDHR2, ALDH4A1, HPX, RCAN1, CETP, SLC13A5, ITIH1, F12, SERPINA6, IGLV3-4, TAT, IGHG1,
FGG, SERPINA4, ADH1A, NFIB, CYP8B1, ABCC6, ASGR1, HSD17B6, A2M, ELOA3DP, ABCG8, APOB, CYP27A1, GC, RP11-501M7.1, FTCD, CD5L, ASGR2, CYP2A6, MASP2, APOC3, GCGR, ALDOB, KNG1, GLYCTK,
ITIH3, TTPA, APOA2, ACOX2, LDHD, ADH1C, PGLYRP2, CHRNA4, FCN2, MUSTN1, SREBF2, GPR88, HGFAC, C8A, ARG1, AMBP, CTC-523E23.9, FGA, GPD1, PLK5, RAB43, CHST13, ASAP3, CH507-152C13.3, IGHV5-51,
EEF1A1P10, CYP2C8, RP11-958N24.1, ASPDH, ALDH2, CTD-2533G20.1, C4BPA, ACSM2A, PROC, TF, SARDH, CTD-2313J17.3, CTB-25J19.1, ANGPTL3, BHMT, APOC2, ORM1, C8B, IGHG4, MBL2, LDHAL6DP, ARHGEF10L, TTR, SNX33, ANGPTL6,
RXRA, KLF15, ST6GALNAC4P1, SERPINC1, KCTD15, HAAO, SLC2A2, DMRT2, CCNB1IP1P2, ARAFP3, CYP2C9, NFASC, LBP, APOA5, PLG, MST1P2, ADCY9, REEP6, A1CF, HAMP, CFHR2, HNF4A, NR1H4, RP1-37M3.8, TMPRSS6,
DUSP22, C3P1, ADH4, SLC22A1, KBTBD13, SLCO1B1, AKR1C2, PEPD, PRR36, TST, FREM1, TARBP1, ITIH2, UGT1A3, SLC16A11, SHC2, HPN, SULT2A1, MLXIPL, SLCO2B1, APCS, PLA2G12B, CTB-31N19.4, ALDH1L1, BAAT,
ADH1B, IGFALS, GDF2, RP11-639F1.3, SLC22A7, F10, APOL6, AZGP1, ANG, CYP4A11, PIM2, CYP4F2, SERTM2, FAM20C, SHROOM2, NR4A3, ASL, DHODH, OIT3, SERPINA1, APOC1, TMEM176B, APOC4-APOC2, STBD1, HPD,
RP11-390F10.3, SOX5, OR2I1, TM4SF5, CFHR1, CHDH, STARD10, PON3, SERPINA11, MYORG, MRRF, PARP10, PI4KA, RORC, RBM17P2, RP11-405P11.1, NPC1L1, CA4, PON1, OR52T1P, RNF128, RP5-966M1.6, PC, UPB1, CFHR3,
TNXA, APOC1P1, HYAL1, INHBC, FURIN, ORM2, GUCD1, LCAT, IFI44L, FABP1, RP11-444B24.2, SERPINA7, F9, KHK, ARMH1, RPL9P32, SLC10A1, FGB, CEBPG, SIGLEC1, ACADS, HJV, C4B, TMEM176A, VPS25P1,
KANK1, SERPINA10, THAP12P9, HSD17B2, PAH, H2AC3P, PCK2, IFI6, INS-IGF2, ENPP7, SHBG, HABP2, RP4-608O15.3, IGHV1-69-2, MAOA, PRODH2, F7, CYB5A, EIF4A3P1, AGMAT, BHMT2, FCRL2, NUTF2P5, OTC, CTD-2275D10.2
